# NIZUBAGLUSTAT

Organism: Homo sapiens
Source: Probes & Drugs

Targets (4):
- GBA1 (glucosylceramidase beta 1): biochemical pActivity 5.22
- GBA2 (glucosylceramidase beta 2): biochemical pActivity 9.22
- LCT (lactase): biochemical pActivity 4.3
- UGCG (UDP-glucose ceramide glucosyltransferase): inhibitor; biochemical pActivity 8.6
